CRD-mediated mRNA stability complex
Homo sapiens, Gene Ontology annotations

A protein complex that binds to, and promotes stabilization of, mRNA molecules containing the coding region instability determinant (CRD). In human, it may consist of IGF2BP1, HNRNPU, SYNCRIP/HNRNPQ, YBX1, and DHX9.

Identifier: GO:0070937
Synonyms: coding-region determinant of instability-mediated mRNA stability complex; coding-region instability determinant -mediated mRNA stability complex
Parent terms: is a intracellular protein-containing complex
Aspect: cellular component
Evidence codes: IBA biological aspect of ancestor; IDA direct assay; IPI physical interaction

Genes annotated directly (6):
- DHX9 (DExH-box helicase 9): part of, IDA PMID:19029303; IPI PMID:19029303
- IGF2BP1 (insulin like growth factor 2 mRNA binding protein 1): part of, IDA PMID:19029303; IPI PMID:19029303
- SYNCRIP (synaptotagmin binding cytoplasmic RNA interacting protein): part of, IDA PMID:19029303; IPI PMID:19029303; IBA
- HNRNPU (heterogeneous nuclear ribonucleoprotein U): part of, IDA PMID:19029303; IPI PMID:19029303
- YBX1 (Y-box binding protein 1): part of, IDA PMID:19029303; IPI PMID:19029303
- CSDE1 (cold shock domain containing E1): part of, IDA PMID:15314026; IBA
